Dopamine D3 receptor (D3R)
Therapeutic Target Database, successful target

Gene: DRD3
Synonyms: D(3) dopamine receptor
Class: GPCR rhodopsin
Function: Dopamine receptor whose activity is mediated by G proteins which inhibit adenylyl cyclase. Promotes cell proliferation.

Drugs by highest clinical status
Approved: Cariprazine (modulator); Pramipexole (modulator); Ropinirole (modulator)
Phase 3: P2B-001 (inhibitor); CM-2395 (agonist)
Phase 2: GSK598809 (antagonist); TAK-906; ONC201 (antagonist); RP5063 (partial agonist)
Phase 1: Pfizer 10 (agonist); GSK618334 (antagonist)
Patented: Aryl piperazine derivative 1 (ligand); Aryl piperazine derivative 6 (ligand)
Discontinued in Phase 3: Quinelorane (modulator)
Discontinued in Phase 2: BP-897 (modulator); A-437203 (modulator); MAZAPERTINE (inhibitor)
Discontinued in Phase 1: AVE-5997EF (antagonist); S-33138 (antagonist)
Preclinical: S-33084 (modulator); PD-157533 (antagonist); U-99194A (binder); S32504 (modulator); F-15063 (modulator); PD-158771 (antagonist); PD-157695 (antagonist)
Terminated: GR-218231 (inhibitor); PNU-177864 (antagonist); RGH-1756 (antagonist); SB-277011 (antagonist); BTS-79018 (binder); AS-8112 (antagonist); PNU-96391A (modulator); YM-43611 (modulator); E-2040 (modulator); BP4.879a (antagonist); Dianicline+rimonabant (antagonist)
Investigative: NGB 2904 (antagonist); 4-Dipropylamino-cyclohex-1-enecarbonitrile (inhibitor); PD-152255 (modulator); (2-Benzyl-phenyl)-(2-pyrrolidin-1-yl-ethyl)-amine (inhibitor); (4-Dipropylamino-cyclohexylidene)-acetonitrile (inhibitor); (R)-2-(Benzylamino-methyl)-chroman-7-ol (inhibitor); AS-9705 (antagonist); (+)-AJ76 (antagonist); PD 128907 (agonist); D-220 (inhibitor); A-706149 (inhibitor); PF-592379 (agonist); D-193 (inhibitor); [3H]7-OH-DPAT (agonist); D-189 (inhibitor); 3-(4-Benzyl-piperazin-1-yl)-phenol (inhibitor); D-366 (inhibitor); 2-(4-Dipropylamino-cyclohexylidene)-malononitrile (inhibitor); D-190 (inhibitor); D-264 (inhibitor); D-210 (inhibitor); D-203 (inhibitor); (4-Phenylethynyl-cyclohex-3-enyl)-dipropyl-amine (inhibitor); D-315 (inhibitor); D-218 (inhibitor); (R)-(-)-2-Methyl-apomorphine hydrochloride (inhibitor); D-237 (inhibitor); (R)-(-)-2-Phenyl-apomorphine hydrochloride (inhibitor); D-219 (inhibitor); SB269652 (modulator (allosteric modulator)); A-690344 (inhibitor); (+)-S-14297 (antagonist); Azaperone (inhibitor); D-192 (inhibitor); (-)-3-(1-Propyl-piperidin-3-yl)-benzonitrile (inhibitor); 7-trans-OH-PIPAT (agonist); [2-(1H-Benzoimidazol-4-yloxy)-ethyl]-benzyl-amine (inhibitor); 4-(4-Benzyl-piperazin-1-yl)-1H-benzoimidazole (inhibitor); 1-Benzyl-4-(3-oxazol-5-yl-pyrrol-1-yl)-piperidine (inhibitor); 3-(4-Phenyl-piperazin-1-ylmethyl)-1H-indole (inhibitor); N-(4-Propylaminobutyl)-4-biphenylcarboxamide (inhibitor); 3-(1-Propyl-pyrrolidin-3-yl)-phenol (inhibitor); 1-Benzyl-4-pyrrol-1-yl-piperidine (inhibitor); Benzyl-[2-(1H-indazol-4-yloxy)-ethyl]-amine (inhibitor); 3-(4-Methyl-piperidin-1-ylmethyl)-1H-indole (inhibitor); Benzyl-[2-(1H-indol-4-yloxy)-ethyl]-amine (inhibitor); 5-OH-DPAT (inhibitor); 4-(2-Benzylamino-ethoxy)-1,3-dihydro-indol-2-one (inhibitor); 1-(4-(4-phenyl-1-piperazinyl)butyl)indolin-2-one (inhibitor); L-741626 (inhibitor); (4-Ethynyl-cyclohex-3-enyl)-dipropyl-amine (inhibitor); 4-(4-Benzyl-piperazin-1-yl)-1H-indole (inhibitor); 3-(4-Phenyl-piperidin-1-ylmethyl)-1H-indole (inhibitor); 4-(4-Benzyl-piperazin-1-yl)-7-bromo-1H-indole (inhibitor); Etoloxamine (inhibitor); 4-(4-Benzyl-piperazin-1-yl)-5-chloro-1H-indole (inhibitor); N-propylnorapomorphine; 1-[2-(2-Benzyl-phenoxy)-ethyl]-pyrrolidine (inhibitor); 1-Benzyl-4-(2-ethynyl-pyrrol-1-yl)-piperidine (inhibitor); 1-Benzyl-4-(2-iodo-pyrrol-1-yl)-piperidine (inhibitor)
Investigative: QUINPIROLE (inhibitor); 1-Propyl-3-(3-trifluoromethyl-phenyl)-pyrrolidine (inhibitor); 1-(4-(1H-pyrazol-1-yl)benzyl)-4-phenylpiperazine (inhibitor); UH-232 (inhibitor); 3-(2-Benzylamino-ethoxy)-phenol (inhibitor); (+)-BUTACLAMOL (inhibitor); N-(4-Dipropylaminobutyl)-4-biphenylcarboxamide (inhibitor); nafadotride (antagonist); 1-Benzyl-4-(2-oxazol-5-yl-pyrrol-1-yl)-piperidine (inhibitor); L-741742 (inhibitor); 1-Dibenzo[b,f]oxepin-10-yl-4-methyl-piperazine (inhibitor); 1-[3-(2-Benzyl-phenoxy)-propyl]-pyrrolidine (inhibitor); STEPHOLIDINE (inhibitor); FLUTROLINE (inhibitor); 1-[2-(2-Benzyl-phenoxy)-ethyl]-piperidine (inhibitor); PG-01037 (inhibitor); piribedil (agonist); [3H]spiperone (antagonist); SB-271046 (inhibitor); R-226161 (inhibitor); FLUMEZAPINE (inhibitor); ISOLOXAPINE (inhibitor); A-987306 (inhibitor); ISOCLOZAPINE (inhibitor); (+/-)-nantenine (inhibitor); 4-(4-butylpiperidin-1-yl)-1-o-tolylbutan-1-one (inhibitor)
